Organism: Homo sapiens
Source: DSigDB
Evidence: kinase inhibitor profiling, RBC panel

Targets (2):
- CDK5 (cyclin dependent kinase 5): 13.22% of control activity at 0.5uM; 5.16% of control activity at 0.5uM
- FLT3 (fms related receptor tyrosine kinase 3): 12.74% of control activity at 0.5uM

Compound: Cdk1 Inhibitor, CGP74514A
